Organism: Homo sapiens
Source: KEA3, mentha library
Content: binding partners from mentha

Interacting proteins (26):
APP BDH2 BTRC CARD16 COP1 CTNNB1 CUL1 DET1 GSTA4 HSPD1 ISCA1 KCTD21 KIAA1217 LRRK2 PARVG PRMT6 RPS6KB1 RPTOR SLAMF7 SMURF1 STK40 TCF4 TFAP4 TRIB1 UBE2E1
UBQLN4

Kinase: TRIB2 (tribbles pseudokinase 2)
